Relations of Homo sapiens PFAS in MSigDB transcription factor motif sets, through Pathway Commons

PFAS has its expression controlled by ATF1; ATF2; ATF3; CREB1; E4F1; JUN.